regulation of spindle attachment to meiosis I kinetochore
Candida albicans SC5314, Gene Ontology annotations

Any process that modulates the frequency, rate or extent of attachment of spindle microtubules to kinetochore involved in homologous chromosome segregation.

Identifier: GO:1904967
Synonyms: regulation of attachment of spindle microtubules to kinetochore involved in homologous chromosome segregation; regulation of attachment of spindle microtubules to kinetochore involved in meiosis I; regulation of monopolar attachment; regulation of sister kinetochore mono-orientation
Parent terms: is a regulation of attachment of spindle microtubules to kinetochore; is a repair of kinetochore microtubule attachment defect; is a meiotic cell cycle process; is a regulation of reproductive process; part of meiotic metaphase I homologous chromosome alignment
Regulates: regulates spindle attachment to meiosis I kinetochore
Aspect: biological process
Evidence codes: IEA electronic annotation

Genes annotated directly (1):
- IPL1 (aurora kinase): acts upstream of or within, IEA
